Organism: Homo sapiens
Source: Enrichr library lncHUB lncRNA Co-Expression
Set type: genes whose expression correlates most with the named gene across public RNA-seq samples
Resource: https://amp.pharm.mssm.edu/lnchub/

Genes (100):
- USP10 (ubiquitin specific peptidase 10)
- FAM120A2P (family with sequence similarity 120A2, pseudogene)
- ATP7B (ATPase copper transporting beta)
- IPO5 (importin 5)
- RNF6 (ring finger protein 6)
- DCAF1 (DDB1 and CUL4 associated factor 1)
- CKAP2 (cytoskeleton associated protein 2)
- SPATA2 (spermatogenesis associated 2)
- KNOP1 (lysine rich nucleolar protein 1)
- DPH2 (diphthamide biosynthesis 2)
- MKI67 (marker of proliferation Ki-67)
- CSTF1 (cleavage stimulation factor subunit 1)
- PLK1 (polo like kinase 1)
- KDM1B (lysine demethylase 1B)
- CHAMP1 (chromosome alignment maintaining phosphoprotein 1)
- GNL3L (G protein nucleolar 3 like)
- NCOA6 (nuclear receptor coactivator 6)
- OBI1 (ORC ubiquitin ligase 1)
- ANKEF1 (ankyrin repeat and EF-hand domain containing 1)
- STK24 (serine/threonine kinase 24)
- PCNX3 (pecanex 3)
- INCENP (inner centromere protein)
- SACK1H (scaffolding CK1 anchoring protein H)
- NDC1 (NDC1 transmembrane nucleoporin)
- MROH8 (maestro heat like repeat family member 8)
- ANAPC1 (anaphase promoting complex subunit 1)
- DIAPH3 (diaphanous related formin 3)
- DAG1 (dystroglycan 1)
- NUP155 (nucleoporin 155)
- SFMBT1 (Scm like with four mbt domains 1)
- PARS2 (prolyl-tRNA synthetase 2, mitochondrial)
- GUF1 (GTP binding elongation factor GUF1)
- ZFP91-CNTF (ZFP91-CNTF readthrough (NMD candidate))
- HSPA8 (heat shock protein family A (Hsp70) member 8)
- HARBI1 (harbinger transposase derived 1)
- IARS2 (isoleucyl-tRNA synthetase 2, mitochondrial)
- ADAT1 (adenosine deaminase tRNA specific 1)
- RNASEH1 (ribonuclease H1)
- POLR1A (RNA polymerase I subunit A)
- TTI1 (TELO2 interacting protein 1)
- TBC1D31 (TBC1 domain family member 31)
- MTIF2 (mitochondrial translational initiation factor 2)
- CSNK2A3 (casein kinase 2 alpha 3)
- DCTPP1 (dCTP pyrophosphatase 1)
- TM9SF2 (transmembrane 9 superfamily member 2)
- ECT2 (epithelial cell transforming 2)
- GART (phosphoribosylglycinamide formyltransferase, phosphoribosylglycinamide synthetase, phosphoribosylaminoimidazole synthetase)
- PRKAR2A (protein kinase cAMP-dependent type II regulatory subunit alpha)
- DIS3 (DIS3 exosome endoribonuclease and 3'-5' exoribonuclease)
- XPO4 (exportin 4)
- CSE1L (chromosome segregation 1 like)
- ALG11 (ALG11 alpha-1,2-mannosyltransferase)
- DPAGT1 (dolichyl-phosphate N-acetylglucosaminephosphotransferase 1)
- AURKA (aurora kinase A)
- URB2 (URB2 ribosome biogenesis homolog)
- DCP1A (decapping mRNA 1A)
- ZSWIM1 (zinc finger SWIM-type containing 1)
- PDE12 (phosphodiesterase 12)
- MTDH (metadherin)
- IARS1 (isoleucyl-tRNA synthetase 1)
- MARS2 (methionyl-tRNA synthetase 2, mitochondrial)
- PSME3 (proteasome activator subunit 3)
- CDK8 (cyclin dependent kinase 8)
- TAF4 (TATA-box binding protein associated factor 4)
- SRPK1 (SRSF protein kinase 1)
- MCM8 (minichromosome maintenance 8 homologous recombination repair factor)
- TMTC4 (transmembrane O-mannosyltransferase targeting cadherins 4)
- PROSER1 (proline and serine rich 1)
- POLR1B (RNA polymerase I subunit B)
- BORA (BORA aurora kinase A activator)
- LZIC (leucine zipper and CTNNBIP1 domain containing)
- FBXL18 (F-box and leucine rich repeat protein 18)
- GPR180 (G protein-coupled receptor 180)
- STIL (STIL centriolar assembly protein)
- DCLRE1A (DNA cross-link repair 1A)
- NUFIP1 (nuclear FMR1 interacting protein 1)
- WDR43 (WD repeat domain 43)
- LARS2 (leucyl-tRNA synthetase 2, mitochondrial)
- LRPPRC (leucine rich pentatricopeptide repeat containing)
- DNAAF5 (dynein axonemal assembly factor 5)
- INTS2 (integrator complex subunit 2)
- RPRD1B (regulation of nuclear pre-mRNA domain containing 1B)
- MOCS3 (molybdenum cofactor synthesis 3)
- SMARCC1 (SWI/SNF related BAF chromatin remodeling complex subunit C1)
- ZFP64 (ZFP64 zinc finger protein)
- ESCO2 (establishment of sister chromatid cohesion N-acetyltransferase 2)
- MISFA (mitochondrial sheath formation associated)
- UTP25 (UTP25 small subunit processome component)
- SLC7A1 (solute carrier family 7 member 1)
- SKA3 (spindle and kinetochore associated complex subunit 3)
- HCFC1 (host cell factor C1)
- ZW10 (zw10 kinetochore protein)
- CNOT1 (CCR4-NOT transcription complex subunit 1)
- PKP2 (plakophilin 2)
- DARS2 (aspartyl-tRNA synthetase 2, mitochondrial)
- PRELID3B (PRELI domain containing 3B)
- FAM120A (family with sequence similarity 120 member A)
- B3GALT9 (beta-1,3-galactosyltransferase 9)
- TGDS (TDP-glucose 4,6-dehydratase)
- RFC3 (replication factor C subunit 3)

Gene set: LINC00449
